Organism: Homo sapiens
Source: miEAA, miRTarBase mature

microRNAs (47):
hsa-miR-4799-3p hsa-miR-5588-5p hsa-miR-302b-5p hsa-miR-153-5p hsa-miR-5691 hsa-miR-627-5p hsa-miR-3612 hsa-miR-221-5p hsa-miR-302d-5p hsa-miR-6749-3p hsa-miR-3200-5p hsa-miR-6864-3p hsa-miR-7162-3p hsa-miR-31-5p hsa-miR-3194-3p hsa-miR-196a-5p hsa-miR-215-5p hsa-miR-410-3p hsa-miR-192-5p hsa-miR-1285-5p hsa-miR-6832-3p hsa-miR-6805-3p hsa-miR-3150b-3p hsa-miR-3661 hsa-miR-4499
hsa-miR-873-3p hsa-miR-3672 hsa-miR-129-5p hsa-miR-4729 hsa-miR-924 hsa-miR-4689 hsa-miR-650 hsa-miR-769-5p hsa-miR-500a-5p hsa-miR-6858-5p hsa-miR-8055 hsa-miR-215-3p hsa-miR-193b-3p hsa-miR-631 hsa-miR-6773-3p hsa-miR-6857-3p hsa-miR-5011-5p hsa-miR-4784 hsa-miR-4649-3p hsa-miR-8073 hsa-miR-4720-5p hsa-miR-431-5p

microRNA set: CKAP2L
